ZNF394 (zinc finger protein 394)
Homo sapiens, ChEA3 tissue library, urinary

Content: genes co-expressed with the factor in samples of this tissue

Co-expressed genes (300):
MAP3K8, CCDC7, TCP11L2, PTGS2, ADAMTS4, PRDM1, CARD6, ERN1, ZNF430, RP11-274J7.3, TRIM31, SLC12A6, NFKB1, METTL25, GPRC5A, ABCA1, CTD-2568A17.1, RPL7P25, CLEC2D, FTLP6, PEAK1, HIVEP2, GS1-115G20.2, ETV6, TPO,
AKAP13, ZNF609, LHFPL2, RP11-274B21.1, SPIDR, WDR20, CTD-2262B20.1, ETV3, CNST, RAP2B, CTSG, NFATC2, FAM180A, LRRFIP1, REL, GCSAML, MEDAG, IL1B, RPL7P32, RPL29P14, RASSF5, RPL12P11, NFKBIA, GRAP2, MMP19,
SYT15, EBAG9P1, CTC-287O8.1, HIVEP1, ITK, KDM4C, CYP51A1P3, ADGRE2, LDHAL6A, FOXF1, PRDM2, RP11-391L3.5, CCDC91, CTD-2562G15.2, ATXN7, RP11-872D17.8, TRAF1, TBC1D22A, AL356053.1, FOXP1, AC004824.1, AC004824.2, SYNE3, PRSS29P, FBXW7,
MTND5P2, RP11-487I5.4, CHD2, ZNF415P1, RP11-325E14.5, LRRC37B, PILRA, CST7, ITGAX, ZBTB43, KMT2E, TPSD1, RAB5CP1, RP11-454F8.2, SNX29P2, NR4A2, SDCCAG8, DUSP2, DOCK8, GEM, TMEM165, CREB3L2, PLEKHM1, FAM228B, ZNF208,
AC073072.1, RP11-123C21.1, DTX2, CD55, KLF3P1, GIPR, CACYBPP1, RP11-176H8.1, SLAMF7, LINS1, HIPK3, AC131263.1, ELF1, ZCCHC7, AHR, RP11-562A8.1, MLKL, STK3, RP11-330L19.2, ZNF527, TNFAIP3, ARHGAP26, TGFB3, FAM185BP, IL10,
ZCCHC2, POLR3DP1, RP11-1060J15.3, SP100, CCNB2P1, ELF2, FZD10, PLAUR, AK3P5, IKZF3, IL6, PITPNC1, PAG1, HOOK3, AAK1, PTPN7, GBP2, AP000936.1, PRKCH, YY1AP1, KYNU, RNF149, SEPTIN7P1, DTX2P1, FGD2,
PABPC1P3, CBLB, PER2, CSF3, DPY19L1P1, RELL1, ACKR3, EIF5AP3, PTPN22, CMA1, ARSG, ITGAL, RP11-638I2.10, ATP5MFP6, CD96, RP11-82O19.2, CCL3L3, AC090154.1, SELE, RPS2P44, RP11-635N19.2, DEFB119, APLF, CPA3, FCMR,
TAPBP, RGS17P1, BORCS5, RNF168, SLAMF1, VILL, PTPRE, ARHGAP12, OMA1, CTC-479C5.12, RP11-17E4.1, GZMB, IL1RN, PPP5D1P, ZC3H12D, RP11-317F20.2, RP1L1, KNOP1P2, KIR3DL3, SFMBT2, NDUFA5P2, RP11-188C12.2, ZFPM2, CORO2A, EFCAB13,
CLIP1, PDE8A, MARK3, AC107081.1, AL691477.1, RP11-589M4.4, DUSP5, SSXP10, RP11-30B1.1, DUOXA2, ANKAR, MKNK1, RP11-314N13.10, LYN, TUT7, ZNF746, SSH1, CHMP1B2P, PMP22, KY, CCL3, MAK, TMCC1, IL16, DAPP1,
CYLD, IL2RA, RP1-128O3.5, RP11-792A8.3, UIMC1, PTK2, HUS1, RP11-367H5.8, FNIP1, RP11-393I2.2, AKNA, TRANK1, FOXQ1, IL4R, EPS15L1, MLANA, ZNF597, IL10RA, CYP2F2P, CASP10, CCDC69, JAML, KLF3, PHB1P17, RP11-313P13.4,
HLA-DQA1, POU5F2, CTSS, SPDYE11, EMP2, TVP23CP2, CTA-292E10.7, GTF2IRD1P1, FGGY, SCRG1, RAB11FIP1P1, PIM1, PIK3R5, LPXN, DPY19L1P2, RP11-1007J8.1, EXOC6B, KIAA0513, SERPINB9, SIDT1, MTRFR, EFCAB5, RP11-793H13.12, LYST, LPAR1,
ZNF471, PLET1, SLA2, CLECL1, SP140L, VMP1, ZMYM5, ZNF652, ELF3, TNIP3, CTC-788C1.2, RP11-56B16.1, H2AC6, TAS2R18P, RASEF, HS3ST1, PTPRH, RPL31P7, CTD-2036J7.1, TET2, SPDYE9, CIMAP1A, ZNF426, H2BC4, TAFA2
